Relations of Homo sapiens GATM in MSigDB transcription factor motif sets, through Pathway Commons

GATM has its expression controlled by GATA1; GATA6; HOXA9; MEIS1; PCBP1; TCF3.